Organism: Homo sapiens
Source: Human Phenotype Ontology gene annotations

Genes with this phenotype in their diseases (17):
- AK2 (adenylate kinase 2): reticular dysgenesis (OMIM:267500, 1/1)
- VPS33B (VPS33B late endosome and lysosome associated): arthrogryposis, renal dysfunction, and cholestasis 1 (OMIM:208085)
- PRF1 (perforin 1): Familial hemophagocytic lymphohistiocytosis (ORPHA:540, frequent)
- HADHA (hydroxyacyl-CoA dehydrogenase trifunctional multienzyme complex subunit alpha): Long chain 3-hydroxyacyl-CoA dehydrogenase deficiency (ORPHA:5, occasional)
- AMACR (alpha-methylacyl-CoA racemase): Congenital bile acid synthesis defect type 4 (ORPHA:79095, occasional)
- NEUROG3 (neurogenin 3): Enteric anendocrinosis (ORPHA:83620, frequent)
- VMA22 (vacuolar ATPase assembly factor VMA22): CCDC115-CDG (OMIM:616828)
- YARS1 (tyrosyl-tRNA synthetase 1): neurologic, endocrine, and pancreatic disease, multisystem, infantile-onset 2 (OMIM:619418, 7/7)
- DNASE2 (deoxyribonuclease 2, lysosomal): autoinflammatory-pancytopenia syndrome due to DNASE2 deficiency (OMIM:619858, 3/3)
- NOTCH2 (notch receptor 2): Alagille syndrome due to a NOTCH2 point mutation (OMIM:610205)
- EPCAM (epithelial cell adhesion molecule): Congenital tufting enteropathy (ORPHA:92050, very rare)
- SHPK (sedoheptulokinase): Isolated sedoheptulokinase deficiency (ORPHA:440713, frequent)
- DHCR7 (7-dehydrocholesterol reductase): Smith-Lemli-Opitz syndrome (OMIM:270400)
- UNC13D (unc-13 homolog D): Familial hemophagocytic lymphohistiocytosis (ORPHA:540, frequent)
- STXBP2 (syntaxin binding protein 2): Familial hemophagocytic lymphohistiocytosis (ORPHA:540, frequent)
- STX11 (syntaxin 11): Familial hemophagocytic lymphohistiocytosis (ORPHA:540, frequent)
- VIPAS39 (VPS33B interacting protein, apical-basolateral polarity regulator, spe-39 homolog): arthrogryposis, renal dysfunction, and cholestasis 2 (OMIM:613404, 1/1)

Further genes annotated to more specific terms (3):
HSD3B7, NEK8, NPHP3

Phenotype: Cholestatic liver disease
Identifier: HP:0002611
Parent terms: is a Cholestasis
Child terms with annotated genes: Neonatal cholestatic liver disease (5)
